# MP_ABNORMAL_PAIRED_PULSE_INHIBITION

Organism: Mus musculus
Source: MSigDB 2026.2.Mm, Mammalian Phenotype Ontology

any anomaly in the suppressive response of central synapses when activated twice in rapid succession

Members (10):
Mir501, Stx1b, Cacna1a, Rimbp2, Agrn, Shank3, Pcdh17, Rims1, Rln3, Cplx1

Exact source: MP:0004807
